GO term: GDP-dissociation inhibitor activity
Species: Xenopus laevis
Database: Gene Ontology annotations
Description: Prevents the dissociation of GDP from a GTPase, thereby preventing GTP from binding.
Identifier: GO:0005092
Synonyms: GDI
Parent terms: is a GTPase regulator activity
Child terms with annotated genes: Rab GDP-dissociation inhibitor activity (4); Rho GDP-dissociation inhibitor activity (5)
Aspect: molecular function
Evidence codes: IEA electronic annotation; ISS sequence or structural similarity

Genes annotated directly (2):
- sh3bp4.S (SH3-domain binding protein 4 S homeolog): enables, ISS
- sh3bp4.L (SH3-domain binding protein 4 L homeolog): enables, ISS

Genes annotated directly: enables, IEA (6):
gdi1.S chm.L gdi1.L chm.S gdi2.S gdi2.L

Further genes annotated to more specific terms (5):
arhgdia.L, arhgdib.L, arhgdib.S, arhgdig.L, arhgdig.S
